Organism: Homo sapiens
Source: ChEA3 tissue library, circulatory
Content: genes co-expressed with the factor in samples of this tissue

Co-expressed genes (300):
ZNF546, ZNF780A, ZNF37BP, ZNF780B, PTBP2, ARIH1, ZNF891, ZNF568, CARF, KANSL1L, TTC39B, ASPA, HACE1, ZNF493, CCDC30, BRWD1, ZNF264, SLC35A3, ZNF383, ZNF506, PIAS2, INO80D, FBXL20, HLA-DQA1, ZBTB20,
SMAD2, ZNF529, ZNF788P, CATSPER2, ZNF37A, EPS15, S100PBP, PDE6A, UBN2, PGBD2, ZBTB25, MDM4, GLB1L3, KIAA0825, ZNF440, EYS, CCDC171, ASB3, TBL1XR1, SFT2D2, CSMD3, CDKL5, AGO3, CTD-2311M21.2, PPM1A,
SMAD4, MCF2L2, CA5B, N4BP2L2, ZNF431, EFCAB6, ZNF548, RP11-504P24.3, PLEKHA5, DDHD1, FBXL4, GPR155, KRABD5, ATXN3, ZDHHC15, POLK, EFHC1, RP11-33B1.1, ZNF621, ANKRD10, PTEN, KCNV1, ZNF280D, ZNF555, GPATCH2L,
RP11-307A17.2, AL023806.1, TNRC6B, HELB, ZFP14, ZBTB37, ZNF566, KIR3DX1, FAM227A, SCAND2P, ZNF674, RBM12B, ZNF611, ODF2L, ARID2, ZNF652, PHC3, KLRD1, STXBP4, MKLN1, LHFPL5, INPP5B, CLK4, ZDHHC17, TEX9,
TRAPPC3L, ATAD2B, FAM221A, GABPB2, SPATA6L, POU5F2, ALG10B, MGAT4C, ZNF667, SYT15, ZBTB44, RUFY2, ZNF445, C4BPB, ZNF844, ZNF562, GK5, STK3, CCDC144A, CCDC125, CYB5R4, WHAMMP3, MTO1, BMS1P1, SHPRH,
LCLAT1, MAGI2, POU2F1, ATXN7, RPAP2, SCAI, OMG, PCDHA4, MBD5, ZNF736, TRMT9B, RP11-455G16.1, STARD9, CFAP69, ANKRD20A19P, SUZ12P1, GADL1, FGF13, ZNF793, PAPOLG, ZNF471, ZNF480, SLC27A5, MTRFR, MYO9A,
DMAC2L, ZNF527, ZNF382, PUS7L, MMS22L, KLF8, ZNF233, ZNF234, PFN1P2, ZNF91, WFDC1, CCDC122, CLN5, ZNF439, CYB5R5, EFCAB13, RGMA, SSBP2, STK33, RC3H1, ALG13, TMEM236, BAZ2B, CTD-2554C21.2, ZNF347,
NHLRC3, MYSM1, ZNF680, ADCY2, SAG, TMEM106B, SLC35E3, WNT2B, LRIG2, ZNF670-ZNF695, IYD, RORA, TIGD1, NXNL2, ZNF441, BBIP1, MUC20, ZFP82, CHRM5, SLC14A2, PRDM7, NOPCHAP1, HYCC2, ZEB2, HAPSTR1,
FMR1, CNTLN, B3GAT1, WHAMMP2, BCLAF3, ZNF154, LNPEP, ZNF708, ERVW-1, CREBZF, INTU, ANGEL2, CTCFL, BLOC1S6, KMT2C, MED13, ABRAXAS1, TEX35, PTAR1, ZNF829, SERPINA10, TBC1D32, NAPB, THAP6, TCEANC,
TPH2, RP11-1023L17.1, CROCCP3, RP11-453N18.1, SPEF2, C12orf76, RP11-386I23.1, INTS6, ZNF200, RP11-226E21.4, CNOT2, FAM241A, ZSCAN30, TMC2, ASB4, GALR1, POLR1HASP, PIK3C3, ZNF626, C5AR2, CNTNAP2, WTIP, SRGAP3, CTD-2245F17.3, C4orf36,
DMTF1, TAS2R30, DNAJB14, TMEM45A, HECTD2, TET2, CCDC144BP, ZNF660, EIF4E3, GTF2IRD2, KPNA5, AP4S1, MBTD1, ATP9B, GPLD1, ZBTB10, SREK1, MIPOL1, VNN3P, ATP10B, PRDM5, NPHP3, TMEM67, NF1, METTL21A,
HSPBAP1, POLI, USF3, TOGARAM2, NEDD4, AP3B2, HECA, RP11-646I6.3, B4GALNT2, TCEANC2, RABGAP1L, ZC3H6, TRIM33, AKR1B15, ZNF44, KIAA2012, ZNF638, CCDC7, HELZ, RP11-749H20.3, UBE3D, DENND6A, LYST, CAPS2, OPRD1

Transcription factor: ZNF224 (zinc finger protein 224)
